# cellular response to acidic pH (GO:0071468)

Organism: Mus musculus
Source: miEAA, GO Annotations indirect mature

microRNAs (27):
mmu-miR-10a-5p, mmu-miR-10b-5p, mmu-miR-1195, mmu-miR-1199-5p, mmu-miR-1306-5p, mmu-miR-1946a, mmu-miR-1946b, mmu-miR-19b-3p, mmu-miR-298-5p, mmu-miR-301b-3p, mmu-miR-3069-5p, mmu-miR-3082-3p, mmu-miR-3089-5p, mmu-miR-339-5p, mmu-miR-34a-5p, mmu-miR-34b-5p, mmu-miR-34c-5p, mmu-miR-363-5p, mmu-miR-380-5p, mmu-miR-449a-5p, mmu-miR-449b, mmu-miR-449c-5p, mmu-miR-5116, mmu-miR-546, mmu-miR-876-5p,
mmu-miR-877-5p, mmu-miR-9-5p
